Set: Colitis
Species: Homo sapiens
Database: Harmonizome dataset DisGeNET Gene-Disease Associations
Description: Inflammation of the COLON section of the large intestine (INTESTINE, LARGE), usually with symptoms such as DIARRHEA (often with blood and mucus), ABDOMINAL PAIN, and FEVER. (Experimental Factor Ontology, EFO_0003872)
Link: https://www.disgenet.org/browser/0/1/0/C0852920
Set type: disease
Association: gene-disease associations curated from genetic association studies
Measurement: genetic association by data aggregation from genome-wide association and other genetic association studies

Genes (1096):
ABCB1 ABCG2 ABCG5 ACAD8 ACAT1 ACE ACP1 ACP3 ACSBG1 ACTB ADA ADAM17 ADAMTS18 ADGRB1 ADIPOQ ADIPOR1 ADM ADO ADORA3 ADRA2A ADRB3 AGER AGFG1 AGT AGTR1
AGTR2 AHR AHSA1 AICDA AIMP2 AKAP13 AKT1 ALB ALOX12 ALOX15 ALOX5 ALPG ALPK1 ALPL ANGPT1 ANK1 ANO1 ANXA1 ANXA5 APC2 APLN APOA4 APP AQP9 AREG
ARHGEF2 ARHGEF28 ARMH1 ARRB1 ARRB2 ARSA ASAH1 ASAP1 ASAP2 ASAP3 ASCC2 ASCL2 ASH1L ASPRV1 ASRGL1 ASZ1 ATF3 ATF4 ATF6 ATG16L1 ATG5 ATG9A ATM ATN1 ATP12A
ATP4A ATP5F1D AZIN2 B2M B4GALT7 BACH1 BACH2 BAG1 BANP BATF BATF2 BBC3 BCL10 BCL2 BCL3 BDNF BECN1 BID BIN1 BIRC3 BMI1 BMP6 BMP7 BPI BRAF
BRCA1 BRD4 BSG BTG1 BTK BTNL2 C19orf33 C1orf52 C5 C5AR1 CA2 CALCA CALML3 CALR CAMK4 CAMP CAP1 CAPN2 CARD9 CARMIL2 CASP1 CASP10 CASP3 CASP8 CASR
CAST CAT CBFA2T2 CBFA2T3 CCDC80 CCDC88B CCKBR CCL11 CCL2 CCL20 CCL21 CCL22 CCL25 CCL28 CCL5 CCL7 CCL8 CCN2 CCN4 CCND1 CCR1 CCR10 CCR2 CCR3 CCR5
CCR6 CCR9 CD101 CD14 CD177 CD1D CD274 CD28 CD40 CD40LG CD44 CD52 CD55 CD59 CD69 CD83 CDC42 CDH11 CDH17 CDK9 CDX2 CEACAM20 CEACAM5 CEACAM6 CEBPB
CEBPD CERK CERS2 CERS6 CFTR CH25H CHEK2 CHGA CHI3L1 CHMP5 CHRM3 CHRNA4 CHST15 CHST4 CHUK CIAO2A CIITA CLCN2 CLDN1 CLDN18 CLDN2 CLDN3 CLDN4 CLDN5 CLDN7
CLDN8 CLEC4D CLEC7A CLOCK CNR2 CNTN3 COL11A2 COL2A1 COMMD1 COMMD10 COMP CORT COTL1 CPT1B CRH CRHR1 CRHR2 CRISP2 CRK CRLF1 CRLS1 CRNKL1 CRTC1 CRX CRYAB
CRYGD CSF1 CSF1R CSF2 CSF3 CSF3R CSPG4 CSRP3 CST3 CT55 CTF1 CTLA4 CTNNB1 CTNNBL1 CTSS CUEDC2 CUX1 CWC22 CX3CR1 CXCL1 CXCL10 CXCL12 CXCL3 CXCL5 CXCL8
CXCL9 CXCR1 CXCR2 CXCR3 CXCR4 CYBB CYBC1 CYGB CYLD CYP27B1 CYP4B1 CYP7B1 DAB2 DAPK1 DCAF1 DCC DCLK1 DCLRE1C DDC DDX3X DDX53 DECR1 DEFA1 DEFA1B DEFB1
DEFB4A DEFB4B DHX9 DMBT1 DNMT1 DPP4 DSC1 DSC2 DSC3 DSG2 DUOX2 DUOXA2 DUSP1 DUSP10 DUSP2 DUSP6 EBI3 EBNA1BP2 EDNRA EFNA5 EFTUD2 EGF EGFR EGLN1 EGLN2
EGLN3 ELANE ELF3 ELK3 ELK4 ELMO1 EMILIN1 ENPP2 ENTPD1 EPAS1 EPHB1 EPHB2 EPO ERAP1 ERBB4 ERCC4 ERGIC2 ERN1 ESR2 ESRP1 ETS2 EXOSC3 EZH2 EZR F11R
F2R F2RL1 F3 F5 F9 FAAH FAM3D FAS FASLG FBN1 FBXW7 FDPS FERMT1 FES FFAR1 FFAR2 FFAR4 FGF19 FGF2 FGF7 FGL2 FLT1 FLT4 FN1 FNDC4
FOS FOSB FOXE1 FOXO3 FOXO4 FOXP1 FOXP3 FPR1 FPR2 FST FSTL1 FTH1 FUBP1 FUT3 G6PC3 GAB3 GABPA GADL1 GAL GALM GART GAS6 GATA3 GCG GDF11
GH1 GHRL GIMAP5 GIT2 GLI1 GLP2R GNAI1 GNAI2 GNAI3 GORASP1 GPBAR1 GPER1 GPIHBP1 GPR15 GPR183 GPR35 GPR4 GPR65 GPRC5A GPT GPX1 GPX2 GRAP2 GRN GSTA4
GSTK1 GSTM1 GSTO1 GSTP1 GSTT1 GUCA2A GUCA2B GUCY2C GUSB H2AX HACD1 HAMP HAVCR1 HAVCR2 HCAR2 HCRT HDAC2 HDAC3 HDAC6 HGF HIF1A HLA-B HLA-DQA1 HLA-DQA2 HLA-DQB1
HLA-DRB1 HMGB1 HMOX1 HNF4A HP HPGD HPGDS HPRT1 HPS1 HPS4 HSP90AA1 HSPA14 HSPA4 HSPA5 HSPB1 HSPD1 HSPH1 HTR7 HTRA2 HYAL2 ICAM1 ICOS IDH2 IDO1 IER3
IFI44 IFIH1 IFITM3 IFNA1 IFNA13 IFNAR1 IFNG IFNGR1 IFNGR2 IFNL2 IFRD2 IGF1 IGF1R IGFBP3 IKBKB IKBKG IL10 IL10RA IL10RB IL11 IL13 IL13RA2 IL15 IL16 IL17A
IL17D IL17F IL17RA IL18 IL18R1 IL19 IL1A IL1B IL1R1 IL1RN IL2 IL21 IL21R IL22 IL22RA1 IL22RA2 IL23A IL23R IL25 IL27 IL2RA IL32 IL33 IL36R IL37
IL38 IL4 IL4R IL5 IL6 IL6ST IL7 IL9 IL9R ILK INPP5D INSL5 IQGAP2 IRAK1 IRAK2 IRAK3 IRF1 IRF4 IRF5 IRF8 IRGM ISG20 ISYNA1 ITGA1 ITGAE
ITGAM ITGAX ITGB1 ITIH1 ITIH2 ITIH3 JAK3 JARID2 JUN JUNB JUND KDM2B KDM4A KDR KIT KL KLF4 KLF5 KLK3 KLK5 KLKB1 KLRG1 KNG1 KRAS KRT8
LANCL1 LAPTM4B LAYN LCN2 LCT LEF1 LEP LGALS1 LGALS14 LGALS2 LGALS3 LIMK2 LINC02210-CRHR1 LINGO2 LMNA LNPEP LOC105371045 LONP1 LPA LPIN1 LRBA LRG1 LRPPRC LRRC32 LRRC4
LRRK2 LTA LTB LTB4R LTB4R2 LTBR LY86 LYPD8 LYZ MACF1 MADCAM1 MAGI1 MAGI2 MAGI3 MALT1 MAP2K1 MAP2K7 MAP3K5 MAP3K7 MAP3K8 MAP6 MAPK1 MAPK14 MAPK3 MAPK8
MAPK9 MAPKAPK2 MARCKS MAT1A MBL2 MBTPS1 MEFV MEGF8 MEP1A METTL3 METTL9 MFSD2A MGMT MGP MIF MLC1 MLH1 MLKL MLN MMP1 MMP10 MMP13 MMP14 MMP19 MMP2
MMP28 MMP7 MMP9 MMRN1 MPO MPRIP MPZ MRC1 MRPS30 MRTFA MS4A1 MSC MSH2 MSMP MT-CO1 MT-CO2 MT2A MTFMT MTHFR MTNR1B MTOR MTPAP MUC1 MUC13 MUC17
MUC2 MYD88 MYDGF MYH2 MYLK MYLK2 MYLK3 MYO1D MYO9B NAA10 NAMPT NCF1 NCF4 NCOA3 NDFIP1 NDRG1 NFAT5 NFATC2 NFE2L2 NFIL3 NFKB1 NFKB2 NFKBIA NGF NHERF1
NLRC4 NLRP1 NLRP12 NLRP3 NLRP6 NLRX1 NOD1 NOD2 NOS2 NOS3 NOTCH1 NOX1 NOX4 NPEPPS NQO1 NR0B1 NR1I2 NR2C2 NR2F6 NR3C1 NR4A1 NR5A2 NRG4 NRGN NRP1
NT5E NTN1 NTRK1 NTRK2 NTS NTSR1 OAS3 OCLN ODC1 OGA OPA1 OPTN OR10A4 ORMDL3 OSM P2RX5 P2RX7 PACS2 PAEP PAK1 PAK2 PANX1 PAPOLA PARD3 PARP1
PC PCGF2 PDAP1 PDC PDCD1 PDCD4 PDE4B PDZK1 PEBP1 PEPD PGGT1B PGLYRP3 PHB1 PHEX PI3 PIGR PIK3CA PIK3CB PIK3CD PIK3CG PIK3R1 PILRA PIM1 PIMREG PIR
PKM PLA2G10 PLA2G1B PLA2G4A PLA2G6 PLAAT4 PLAG1 PLAU PLB1 PLCG1 PLD1 PLD2 PLG PLP1 PMEL PMP22 POLA1 POLDIP2 PON1 POPDC1 POSTN POTEF PPARA PPARD PPARG
PPARGC1A PPM1D PPP1R15A PPP1R8 PPP3R1 PRDM1 PRDX1 PRDX4 PRDX6 PRKAA1 PRKAA2 PRKAB1 PRKCD PRKCI PRMT5 PROC PROS1 PRSS16 PRSS55 PRSS8 PRTN3 PRX PSAP PSAT1 PSMB8
PSMB9 PSMD10 PSMD7 PSME3 PTAFR PTBP1 PTEN PTGDS PTGES PTGS1 PTGS2 PTK2B PTPA PTPN11 PTPN2 PTPN22 PTPRH PTPRS PTPRT PTS PYCARD PYCR1 QRSL1 RAB32 RAB8A
RABEPK RABGEF1 RAC1 RAG1 RAG2 RAMP1 RAP1A RARRES2 RASA1 RASGRP1 RBM3 RBM45 RBPJ REG1A REG3A REG3G REG4 RELA RELN REN RET RETN RETNLB RFX5 RFXANK
RFXAP RGN RHBDF2 RIGI RIPK1 RIPK2 RIPK3 RNF19A RNF40 RNF5 RO60 ROBO3 RORA RORC RP9 RPAIN RPGR RPS19 RPS6KA3 RPS6KB1 RPSA RSPO1 RSPO2 RSPO3 RTL1
RUNX2 RUNX3 S100A1 S100A10 S100A12 S100A4 S100A8 S100A9 S100B SAA1 SAA2 SART3 SATB2 SCAF1 SCAF11 SCLT1 SCNN1G SDC1 SDC2 SDC4 SELENOP SELENOS SELL SELP SELPLG
SEMA3E SEMA6A SERPINB6 SERPINE1 SETD2 SETMAR SFRP1 SFRP2 SFTPD SGK1 SGMS2 SGPL1 SGPP1 SGPP2 SHANK3 SHROOM4 SI SIGLEC1 SIRT1 SIRT5 SIRT6 SKIC2 SKIC3 SLC15A1 SLC15A3
SLC25A20 SLC26A3 SLC33A1 SLC3A2 SLC44A4 SLC52A1 SLC6A2 SLC6A4 SLC7A5 SLC9A1 SLC9A2 SLC9A3 SLCO6A1 SLPI SMAD3 SMAD4 SMAD5 SMAD7 SMARCA4 SMG1 SMOX SMPD1 SMUG1 SNCA SND1
SNX10 SOCS1 SOCS2 SOCS3 SOD1 SOD2 SORBS1 SOS1 SOX12 SOX2 SPARC SPESP1 SPHK1 SPIC SPINK1 SPP1 SPZ1 SRA1 SRC ST14 STAT1 STAT3 STAT5A STAT5B STAT6
STEAP4 STK11 STK24 STK38 STS SYK SYNE1 SYT1 TAC1 TACR1 TACR2 TAOK1 TAT TBC1D9 TEK TERF2IP TET2 TFAM TFF1 TFF2 TFF3 TFIP11 TFRC TGFB1 TH
THBS1 THY1 TIMP1 TIMP3 TJP1 TLR2 TLR3 TLR4 TLR5 TLR6 TLR7 TLR8 TLR9 TM7SF2 TMEM201 TMEM258 TMPRSS6 TNF TNFAIP3 TNFAIP6 TNFAIP8 TNFRSF12A TNFRSF18 TNFRSF1A TNFRSF1B
TNFRSF25 TNFRSF4 TNFRSF8 TNFSF10 TNFSF14 TNFSF15 TNFSF4 TNFSF8 TNIP2 TNK2 TOLLIP TOR1A TP53 TP63 TPH1 TPSG1 TPX2 TRAF3 TRAF5 TRAF6 TRAP1 TREM1 TRIM23 TRIM27 TRIM33
TRPA1 TRPM6 TRPM8 TRPV1 TRPV4 TSC22D3 TSLP TSPO TST TTR TUSC2 TWIST1 TXN TYROBP UCN UCN2 UHRF1 UNC5B UPF1 USP8 VCAM1 VDR VEGFA VIP VIPR1
VNN1 VPS4B VTA1 VTCN1 WARS1 WAS WDR13 WDR7 WNK1 XBP1 XIAP XPNPEP1 YAP1 YWHAZ ZAP70 ZBP1 ZEB1 ZFP36 ZMIZ1 ZMPSTE24 ZNF148
